GO term: dihydrolipoyl dehydrogenase (NADH) activity
Species: Nakaseomyces glabratus CBS 138
Database: Gene Ontology annotations
Description: Catalysis of the reaction: N(6)-[(R)-dihydrolipoyl]-L-lysyl-[protein] + NAD+ = N(6)-[(R)-lipoyl]-L-lysyl-[protein] + NADH + H+.
Identifier: GO:0004148
Parent terms: is a oxidoreductase activity, acting on a sulfur group of donors, NAD(P) as acceptor
Aspect: molecular function
Evidence codes: IEA electronic annotation

Genes annotated directly (1):
- IRC15: enables, IEA
